Organism: Homo sapiens
Source: Rat Genome Database Pathway Ontology annotations
Evidence codes: IDA direct assay; IEA electronic annotation; ISO sequence orthology

Genes annotated directly (10):
- GRIN2B (glutamate ionotropic receptor NMDA type subunit 2B): IEA from KEGG; ISO PMID:16904707; ISO PMID:17655746
- LNPEP (leucyl and cystinyl aminopeptidase): ISO PMID:11282364
- AGT (angiotensinogen): ISO PMID:11282364
- GRIN2A (glutamate ionotropic receptor NMDA type subunit 2A): IEA from KEGG; ISO PMID:16904707; ISO PMID:17655746
- EGR1 (early growth response 1): ISO PMID:16930406
- KCND2 (potassium voltage-gated channel subfamily D member 2): ISO PMID:16141270
- KCND1 (potassium voltage-gated channel subfamily D member 1): ISO PMID:16141270
- PTK2 (protein tyrosine kinase 2): ISO PMID:12764094
- KCND3 (potassium voltage-gated channel subfamily D member 3): ISO PMID:16141270
- GRIK1 (glutamate ionotropic receptor kainate type subunit 1): IDA PMID:10580501

Genes annotated directly: IEA from KEGG (67):
- PLCB4 (phospholipase C beta 4)
- RPS6KA1 (ribosomal protein S6 kinase A1)
- ARAF (A-Raf proto-oncogene, serine/threonine kinase)
- PRKCA (protein kinase C alpha)
- MAPK1 (mitogen-activated protein kinase 1)
- PLCB3 (phospholipase C beta 3)
- ITPR2 (inositol 1,4,5-trisphosphate receptor type 2)
- CAMK2D (calcium/calmodulin dependent protein kinase II delta)
- HRAS (HRas proto-oncogene, GTPase)
- PLCB1 (phospholipase C beta 1)
- RAP1A (RAP1A, member of RAS oncogene family)
- GRIN2D (glutamate ionotropic receptor NMDA type subunit 2D)
- NRAS (NRAS proto-oncogene, GTPase)
- CALM1 (calmodulin 1)
- PPP1R12A (protein phosphatase 1 regulatory subunit 12A)
- ATF4 (activating transcription factor 4)
- KRAS (KRas proto-oncogene, GTPase)
- CAMK2B (calcium/calmodulin dependent protein kinase II beta)
- BRAF (B-Raf proto-oncogene, serine/threonine kinase)
- GRM5 (glutamate metabotropic receptor 5)
- RAF1 (Raf-1 proto-oncogene, serine/threonine kinase)
- PPP3R1 (protein phosphatase 3 regulatory subunit B, alpha)
- MAP2K2 (mitogen-activated protein kinase kinase 2)
- RPS6KA2 (ribosomal protein S6 kinase A2)
- PPP3CA (protein phosphatase 3 catalytic subunit alpha)
- RPS6KA6 (ribosomal protein S6 kinase A6)
- MAP2K1 (mitogen-activated protein kinase kinase 1)
- PPP1CC (protein phosphatase 1 catalytic subunit gamma)
- GRIN1 (glutamate ionotropic receptor NMDA type subunit 1)
- PRKX (protein kinase cAMP-dependent X-linked catalytic subunit)
- PPP1R1A (protein phosphatase 1 regulatory inhibitor subunit 1A)
- PPP1CA (protein phosphatase 1 catalytic subunit alpha)
- PRKACA (protein kinase cAMP-activated catalytic subunit alpha)
- ITPR3 (inositol 1,4,5-trisphosphate receptor type 3)
- CAMK2G (calcium/calmodulin dependent protein kinase II gamma)
- CALML5 (calmodulin like 5)
- GRIA2 (glutamate ionotropic receptor AMPA type subunit 2)
- RPS6KA3 (ribosomal protein S6 kinase A3)
- CALM3 (calmodulin 3)
- PRKCG (protein kinase C gamma)
- CAMK2A (calcium/calmodulin dependent protein kinase II alpha)
- PPP1CB (protein phosphatase 1 catalytic subunit beta)
- PPP3CB (protein phosphatase 3 catalytic subunit beta)
- PRKACB (protein kinase cAMP-activated catalytic subunit beta)
- GRIN2C (glutamate ionotropic receptor NMDA type subunit 2C)
- ADCY1 (adenylate cyclase 1)
- PPP3CC (protein phosphatase 3 catalytic subunit gamma)
- CALM2 (calmodulin 2)
- CACNA1C (calcium voltage-gated channel subunit alpha1 C)
- CAMK4 (calcium/calmodulin dependent protein kinase IV)
- PRKCB (protein kinase C beta)
- EP300 (EP300 lysine acetyltransferase)
- PPP3R2 (protein phosphatase 3 regulatory subunit B, beta)
- MAPK3 (mitogen-activated protein kinase 3)
- CHP2 (calcineurin like EF-hand protein 2)
- CALML6 (calmodulin like 6)
- CREBBP (CREB binding lysine acetyltransferase)
- ADCY8 (adenylate cyclase 8)
- ITPR1 (inositol 1,4,5-trisphosphate receptor type 1)
- CALML3 (calmodulin like 3)
- GNAQ (G protein subunit alpha q)
- GRIA1 (glutamate ionotropic receptor AMPA type subunit 1)
- PRKACG (protein kinase cAMP-activated catalytic subunit gamma)
- RAP1B (RAP1B, member of RAS oncogene family)
- GRM1 (glutamate metabotropic receptor 1)
- PLCB2 (phospholipase C beta 2)
- RAPGEF3 (Rap guanine nucleotide exchange factor 3)

Pathway: long term potentiation
Long-term potentiation (LTP) is a strengthening of the synapse that can last from hours to days and months. It is thought to underlie information storage and constitute the cellular basis of learning and memory. LTP engages numerous cascades of events on either side of the synapse and is accompanied by changes in gene expression.
Identifier: PW:0000060
Parent terms: part of excitatory synaptic transmission pathway
